Cell type: Early activated CD4+ T cell, Blood
Species: Homo sapiens
Database: CellMarker 2.0
Papers: High Interferon Signature Leads to Increased STAT1/3/5 Phosphorylation in PBMCs From SLE Patients by Single Cell Mass Cytometry. Frontiers in immunology 2022 (PMID 35185925)
Tissue: Blood
Condition: normal

Marker genes (3):
- CD4 (CD4 molecule): experiment (PMID 35185925)
- IL2RA (interleukin 2 receptor subunit alpha): reported as CD25; experiment (PMID 35185925)
- CD3: experiment (PMID 35185925)
